cardiac neural crest cell development involved in outflow tract morphogenesis
Rattus norvegicus, Gene Ontology annotations

The process aimed at the progression of a cardiac neural crest cell over time, from initial commitment of the cell to its specific fate, to the fully functional differentiated cell that contributes to the shaping of the outflow tract.

Identifier: GO:0061309
Parent terms: is a cardiac neural crest cell development involved in heart development; part of outflow tract morphogenesis
Child terms with annotated genes: cardiac neural crest cell migration involved in outflow tract morphogenesis (7)
Aspect: biological process
Evidence codes: IEA electronic annotation; ISO sequence orthology

Genes annotated directly (5):
- Dicer1 (dicer 1 ribonuclease III): acts upstream of or within, ISO
- Hand2 (heart and neural crest derivatives expressed 2): involved in, IEA; ISO
- Hes1 (hes family bHLH transcription factor 1): acts upstream of or within, ISO
- Jag1 (jagged canonical Notch ligand 1): involved in, ISO
- Twist1 (twist family bHLH transcription factor 1): acts upstream of or within, ISO

Further genes annotated to more specific terms (5):
Cdc42, Edn1, Ednra, Folr1, Pitx2
